Set: abnormal urine color
Species: Mus musculus (genes given as human orthologs)
Database: Harmonizome dataset MPO Gene-Phenotype Associations
Description: any alteration from the usual straw-coloration of the urine (Mammalian Phenotype Ontology, MP_0003619)
Link: http://www.informatics.jax.org/searches/Phat.cgi?id=MP:0003619
Set type: phenotype
Association: gene-phenotype associations from phenotyping studies of knockout mice
Measurement: association by various assays depending on phenotype

Genes (13):
UROS, HMBS, CHRNA3, PDSS2, AQP2, XPNPEP1, AGA, APRT, UOX, TTC7A, VAMP8, HGD, CYS1
